phosphorus-oxygen lyase activity (GO:0016849)
Mus musculus, miEAA, GO Annotations indirect mature

microRNAs (1):
- mmu-miR-741-3p
